GO term: regulation of bile acid biosynthetic process
Species: Xenopus tropicalis
Database: Gene Ontology annotations
Description: Any process that modulates the frequency, rate or extent of the chemical reactions and pathways resulting in the formation of bile acids.
Identifier: GO:0070857
Synonyms: regulation of bile acid anabolism; regulation of bile acid biosynthesis; regulation of bile acid formation; regulation of bile acid synthesis
Parent terms: is a regulation of ketone metabolic process; is a regulation of steroid biosynthetic process; is a regulation of small molecule metabolic process
Regulates: regulates bile acid biosynthetic process
Aspect: biological process
Evidence codes: IBA biological aspect of ancestor

Genes annotated directly (1):
- fgfr4 (fibroblast growth factor receptor 4): involved in, IBA
